Organism: Mus musculus
Source: CellMarker 2.0
Tissue: Pancreatic duct
Condition: normal

Marker genes (1):
- Pecam1 (platelet/endothelial cell adhesion molecule 1): experiment (PMID 34009124)

Cell type: Endothelial cell, Pancreatic duct
Cell Ontology: CL:0000115
Papers: Single-cell transcriptome analysis defines heterogeneity of the murine pancreatic ductal tree. eLife 2021 (PMID 34009124)
